Compound: T16Ainh-A01
Species: Homo sapiens
Database: Probes & Drugs

Targets (6):
- ANO1 (anoctamin 1): inhibitor; biochemical pActivity 6.0; cellular pActivity 6.0
- ANO2 (anoctamin 2): cellular pActivity 5.4
- KMT2A (lysine methyltransferase 2A): biochemical pActivity 4.55
- LMNA (lamin A/C): biochemical pActivity 7.95
- MAPK1 (mitogen-activated protein kinase 1): biochemical pActivity 4.4
- MEN1 (menin 1): biochemical pActivity 4.55
